Transcription factor: CREBZF (CREB/ATF bZIP transcription factor)
Species: Homo sapiens
Database: ChEA3 tissue library, retina
Content: genes co-expressed with the factor in samples of this tissue

Co-expressed genes (300):
TIA1, HECTD2, PNISR, TTC14, ZNF84, NKTR, HNRNPH1, SF3B1, CCDC14, C2CD5, DPY19L2, SREK1, DMTF1, ZFP62, LGR4, SENP7, CCDC39, TRMT13, ZNF117, SFPQ, NAA16, CREB1, MAP3K7, CPSF6, NSD3,
NWD2, CCDC88A, OGA, GPM6A, ZNF300, CLK1, PGAP1, FUBP1, U2SURP, FAM76B, SORCS1, ZNF662, CXXC4, PTPRZ1, UBXN7, MARCKS, SOX4, TMTC2, PTPRD, ANKRD10, ZNF704, VASH2, ZNF248, PAN3, CCNT2,
MYB, UHRF2, SOX2, SLC25A27, PURG, PHIP, EPC2, MAGI1, NCAM1, ANAPC4, ARGLU1, SRSF11, MTERF2, MAPK8, NHLRC3, HNRNPDL, HP1BP3, RNPC3, TOP2B, DENND11, BHLHE22, UBR5, TRIM33, CGGBP1, KMT5B,
MATR3, ARHGEF26, PLPPR1, LHX9, STON1, DCAF16, ILDR2, RBM5, C9orf72, MOB3B, LRRTM2, PPWD1, NR2C2, CSRNP3, C14orf39, PAX6, SLC25A36, KLF12, PHF20L1, HNRNPU, MED23, ASCL1, ADGRL2, MARCHF6, SCN3A,
ZDHHC17, TRIM24, THSD7A, RIMKLB, RFX3, TRIM71, RBM12B, AIF1L, FUT9, TTC21B, MAB21L1, KIDINS220, ARHGAP21, WDR19, POU3F2, CNOT6, PDE7A, LRRN3, CASD1, FBXW7, ZBTB10, SMARCAD1, PTPRO, TFDP2, KIAA0408,
PCGF3, GRIA2, MTF2, ZC2HC1A, GTF2I, RORB, YTHDC2, GLI3, RCOR3, BTAF1, CELF2, RNF144A, GRIP1, MED13L, SNRPGP10, CDH12P2, P2RY1, PLXNC1, AGAP4, STOX2, MEIS1, GTF2IP1, TMEM218, SESTD1, ERV3-1,
CNTRL, PRP4K, SNAPC3, TNKS, CCDC34, FAM184B, C8orf44, TRDMT1, NR2C1, FNBP4, USP47, GTF2IRD2B, TMTC4, MON2, BACH2, C2orf68, LSM11, STAG3, ZNF655, DACH1, ZNF354C, EPM2AIP1, AGO4, WDR48, BCLAF1,
LRP6, PPIEL, SRSF10, PTMA, SPAST, MSL2, RP11-480N24.4, PRDM10, WDR27, RBBP4, NEUROG2, PCDHB15, NR2E1, RGS17, NSUN6, HMGB1, FBXO30, EFCAB7, CEP290, NRCAM, STAG1, ZSCAN23, HNRNPR, PUM2, ZNF454,
FAM184A, EML4, SUPT20H, SLCO5A1, LUC7L3, FNBP1L, SH3YL1, GLCCI1, AHSA2P, DHX9, CCT6A3P, REV1, RP11-488L18.6, TTLL7, CAMK4, YTHDC1, H3-3A, ZFC3H1, RP3-403A15.5, SEPSECS, NBPF12, CUX2, RBPJ, PBRM1, SECISBP2,
CEP170, EZH2, SLC4A8, MYEF2, LZTFL1, MASP2, RP11-213G2.5, SRGAP3, CRACD, EMSY, RRN3P1, KLRA1P, CLK4, ZEB2, PHTF1, HNRNPK, ZRANB2, ANKRD20A2P, SSBP2, FAM117B, NES, BEND7, NFYB, CLASP2, FAM13B,
DPY19L2P1, KLHL23, MPPED2, SCN2A, GABPB1, NAALAD2, SULT1C4, ZC3H12C, ZC3H11A, SPIN1, PRPF39, GRIK2, ZNF608, CNOT2, ZNF789, CAND1, SEMA6A, PRDM13, N4BP2, RP4-635E18.9, TRIM52, SP3, UBN2, ADGRB3, ZNF596,
EPHA5, ZNF22, MBTD1, MTERF4, HEYL, ZKSCAN7, CYP4F25P, AP002530.2, ZNF197, CEP57, SAMTOR, PLEKHA1, KALRN, MLLT10, NSD1, POGZ, MACROH2A1, RP4-777O23.3, ZSCAN9, EIF4G2, CNR1, NREP, CHD7, TRIM67, INTS8
